Organism: Mus musculus
Source: miEAA, GO Annotations indirect mature

microRNAs (1):
- mmu-miR-122-5p

microRNA set: vesicle lumen (GO:0031983)
